Organism: Caenorhabditis elegans
Source: Alliance of Genome Resources disease annotations
Evidence codes: IEA electronic annotation

Associated genes (1):
- mcm-2 (DNA replication licensing factor MCM2): implicated via orthology, IEA based on MCM2 (Hsa)

Disease: autosomal dominant nonsyndromic deafness 70
An autosomal dominant nonsyndromic deafness that has material basis in mutation in the MCM2 gene on chromosome 3q21.
Identifier: DOID:0110592
Synonyms: autosomal dominant deafness 70; AUTOSOMAL DOMINANT NONSYNDROMIC HEARING LOSS 70; DEAFNESS, AUTOSOMAL DOMINANT 70; DFNA70; MCM2-related condition
Parent terms: is a autosomal dominant nonsyndromic deafness
